GO term: NSL complex
Species: Sus scrofa
Database: Gene Ontology annotations
Description: A histone acetyltransferase complex that catalyzes the acetylation of a histone H4 lysine residues at several positions. In human, it contains the catalytic subunit MOF, NSL1/KIAA1267, NSL2/KANSL2, NSL3/KANSL3, MCRS1, PHF20, OGT1, WDR5 and HCF1.
Identifier: GO:0044545
Synonyms: non-specific lethal complex
Parent terms: is a H4 histone acetyltransferase complex
Aspect: cellular component
Evidence codes: IBA biological aspect of ancestor; IEA electronic annotation

Genes annotated directly (5):
- HCFC1 (host cell factor C1): part of, IEA
- KANSL1L (KAT8 regulatory NSL complex subunit 1 like): part of, IBA
- MCRS1 (microspherule protein 1): part of, IBA
- OGT (O-linked N-acetylglucosamine (GlcNAc) transferase): part of, IEA
- PHF20L1 (PHD finger protein 20 like 1): part of, IBA

Genes annotated directly: part of, IBA; IEA (5):
KANSL1, KAT8, PHF20, KANSL3, KANSL2
